Organism: Mus musculus
Source: Alliance of Genome Resources curated wild-type expression (part 10 of 11)
Aspect: anatomical structure
Further genes annotated only to more specific terms: 519

Genes expressed here, continued:
- Shisa4: (TS28, knock-in reporter) PMID:24194600
- Shisa6: (TS28, RNA in situ) PMID:26623514
- Shisa8: (TS28, RNA in situ) PMID:26623514
- Shisa9: (TS28, RNA in situ) PMID:20185686; (TS26, RNA in situ) PMID:20185686
- Shroom1: (TS22, RNA in situ) PMID:14681479
- Shroom4: (TS28, RT-PCR) PMID:16249884
- Siah1b: (TS22, RNA in situ) PMID:14681479
- Sigmar1: (TS28, knock-in reporter) PMID:24194600
- Sik1 (salt inducible kinase 1): (TS28, knock-in reporter) PMID:24194600; (TS22, RNA in situ) PMID:14681479
- Sil1: (TS28, immunohistochemistry) PMID:16282978
- Sim1: (TS28, RNA in situ) PMID:16602821; (TS23, RNA in situ) PMID:16602821
- Sin3a: (TS28, RNA in situ) PMID:16602821; (TS23, RNA in situ) PMID:16602821
- Sin3b: (TS23, RNA in situ) PMID:16602821; (TS28, RNA in situ) PMID:16602821
- Sipa1l1 (signal-induced proliferation-associated 1 like 1): (TS28, knock-in reporter) PMID:24194600
- Sirpa: (TS28, knock-in reporter) PMID:24194600; (TS28, RNA in situ) PMID:16602821; 1 more
- Sirt1: (TS28, RNA in situ) PMID:16602821; (TS23, RNA in situ) PMID:16602821
- Sirt3: (TS28, knock-in reporter) PMID:24194600
- Sirt4: (TS28, knock-in reporter) PMID:24194600
- Sirt6: (TS28, RNA in situ) PMID:16602821; (TS23, RNA in situ) PMID:16602821
- Sirt7: (TS28, RNA in situ) PMID:16602821; (TS23, RNA in situ) PMID:16602821
- Six2: (TS27, RNA in situ) PMID:15618518
- Six3: (TS27, RNA in situ) PMID:15618518; (TS24, RNA in situ) PMID:15226823; 4 more
- Six5: (TS22, RNA in situ) PMID:14681479
- Ska2: (TS28, knock-in reporter) PMID:24194600
- Skil: (TS28, RNase protection) PMID:8834472; (TS23, RNA in situ) PMID:16602821; 1 more
- Skor1 (SKI family transcriptional corepressor 1): (TS27, RNA in situ) PMID:17292623; (TS22, RNA in situ) PMID:17292623; 2 more
- Skor2: (TS21, immunohistochemistry) PMID:24594479; (TS23, immunohistochemistry) PMID:18522874; 10 more
- Skp1: (TS27, RNA in situ) PMID:15618518
- Sla: (TS22, RNA in situ) PMID:17953485; (TS22, RNA in situ) PMID:14681479
- Slain1: (TS28, western) PMID:23077057
- Slain2: (TS28, western) PMID:23077057
- Slbp: (TS28, RT-PCR) PMID:26159997
- Slc11a1 (solute carrier family 11 (proton-coupled divalent metal ion transporters), member 1): (TS28, RT-PCR)
- Slc12a5: (TS26, western) PMID:14648690; (TS28, RNA in situ) PMID:16602821; 5 more
- Slc12a9: (TS22, RNA in situ) PMID:14681479
- Slc13a2: (TS22, RNA in situ) PMID:14681479; (TS23, RNA in situ) PMID:21267068
- Slc13a3: (TS23, RNA in situ) PMID:16602821; (TS28, RNA in situ) PMID:16602821; 1 more
- Slc14a2: (TS22, RNA in situ) PMID:14681479
- Slc16a1: (TS23, RNA in situ) PMID:21267068
- Slc16a14: (TS22, RNA in situ) PMID:14681479; (TS23, RNA in situ) PMID:21267068
- Slc16a2: (TS27, RT-PCR) PMID:21264952; (TS28, RT-PCR) PMID:21264952; 2 more
- Slc16a3 (solute carrier family 16 (monocarboxylic acid transporters), member 3): (TS28, RNA in situ) PMID:16602821; (TS23, RNA in situ) PMID:16602821; 1 more
- Slc16a6 (solute carrier family 16 (monocarboxylic acid transporters), member 6): (TS23, RNA in situ) PMID:16602821; (TS28, RNA in situ) PMID:16602821
- Slc17a6: (TS28, immunohistochemistry) PMID:26051944; (TS28, knock-in reporter) PMID:24194600
- Slc17a7: (TS28, RNA in situ) PMID:15226823
- Slc18a1 (solute carrier family 18 (vesicular monoamine), member 1): (TS28, RT-PCR)
- Slc19a1: (TS22, RNA in situ) PMID:12466854; (TS22, RNA in situ) PMID:14681479
- Slc1a1: (TS28, RT-PCR); (TS28, knock-in reporter) PMID:24194600; 2 more
- Slc1a2: (TS23, RNA in situ) PMID:21267068; (TS23, RNA in situ) PMID:8601800; 5 more
- Slc1a3: (TS23, RNA in situ) PMID:8601800; (TS23, RNA in situ) PMID:21267068; 11 more
- Slc1a6: (TS23, RNA in situ) PMID:16602821; (TS23, RNA in situ) PMID:21267068; 1 more
- Slc1a7: (TS28, RNA in situ) PMID:15226823
- Slc20a1: (TS22, RNA in situ) PMID:14681479; (TS23, RNA in situ) PMID:21267068
- Slc22a12 (solute carrier family 22 (organic anion/cation transporter), member 12): (TS28, knock-in reporter)
- Slc22a13: (TS23, RNA in situ) PMID:21267068; (TS22, RNA in situ) PMID:14681479
- Slc22a17: (TS23, RNA in situ) PMID:16602821; (TS22, RNA in situ) PMID:14681479; 1 more
- Slc22a4: (TS23, RNA in situ) PMID:21267068
- Slc22a6: (TS28, RT-PCR); (TS28, knock-in reporter)
- Slc22a8: (TS22, RNA in situ) PMID:14681479
- Slc23a2: (TS27, RT-PCR) PMID:22001929; (TS23, western) PMID:22001929; 8 more
- Slc23a3: (TS28, RT-PCR)
- Slc24a1: (TS28, RNA in situ) PMID:15226823
- Slc25a1: (TS28, RT-PCR) PMID:14614146
- Slc25a22: (TS23, RNA in situ) PMID:21267068; (TS22, RNA in situ) PMID:14681479
- Slc25a25: (TS28, knock-in reporter) PMID:24194600
- Slc25a27: (TS27, western) PMID:19646951; (TS28, western) PMID:19646951; 2 more
- Slc25a3: (TS22, RNA in situ) PMID:14681479
- Slc25a4: (TS28, knock-in reporter) PMID:9207786
- Slc26a2: (TS28, RT-PCR)
- Slc27a1: (TS22, RNA in situ) PMID:14681479; (TS23, RNA in situ) PMID:21267068
- Slc27a3: (TS22, RNA in situ) PMID:14681479
- Slc29a1: (TS23, RNA in situ) PMID:16602821; (TS28, RNA in situ) PMID:16602821
- Slc29a4: (TS28, immunohistochemistry) PMID:17408864; (TS28, RT-PCR) PMID:17408864; 1 more
- Slc2a1: (TS28, RT-PCR)
- Slc2a12: (TS22, RNA in situ) PMID:14681479; (TS23, RNA in situ) PMID:21267068
- Slc2a3: (TS28, RT-PCR); (TS23, RNA in situ) PMID:16602821; 2 more
- Slc2a4: (TS25, RNA in situ) PMID:10965149; (TS28, RT-PCR); 1 more
- Slc2a5 (solute carrier family 2 (facilitated glucose transporter), member 5): (TS23, RNA in situ) PMID:16602821
- Slc30a1: (TS22, RNA in situ) PMID:14681479
- Slc30a10: (TS23, RNA in situ) PMID:16602821; (TS28, RNA in situ) PMID:16602821
- Slc30a3: (TS23, RNA in situ) PMID:21267068
- Slc31a1: (TS22, RNA in situ) PMID:14681479
- Slc31a2: (TS28, RNA in situ) PMID:15226823
- Slc32a1: (TS23, RNA in situ) PMID:21267068; (TS23, RNA in situ) PMID:16602821; 2 more
- Slc35b4 (solute carrier family 35, member B4): (TS28, knock-in reporter) PMID:24194600; (TS22, RNA in situ) PMID:14681479
- Slc35d1: (TS28, knock-in reporter) PMID:24194600
- Slc35f1: (TS23, RNA in situ) PMID:21267068
- Slc35h1: (TS28, RNA in situ) PMID:16602821; (TS28, knock-in reporter) PMID:24194600; 1 more
- Slc36a1: (TS23, RNA in situ) PMID:21267068
- Slc38a1: (TS23, RNA in situ) PMID:21267068
- Slc38a10: (TS22, RNA in situ) PMID:14681479
- Slc38a11: (TS28, knock-in reporter) PMID:24194600
- Slc39a1: (TS22, RNA in situ) PMID:14681479
- Slc39a3: (TS22, RNA in situ) PMID:14681479; (TS23, RNA in situ) PMID:21267068
- Slc39a7: (TS28, knock-in reporter) PMID:24194600
- Slc39a8: (TS27, RT-PCR) PMID:22563477
- Slc40a1: (TS28, knock-in reporter)
- Slc41a1: (TS28, knock-in reporter) PMID:24194600
- Slc41a3: (TS22, RNA in situ) PMID:14681479
- Slc43a2 (solute carrier family 43, member 2): (TS23, RNA in situ) PMID:21267068
- Slc43a3: (TS23, RNA in situ) PMID:16602821; (TS28, RNA in situ) PMID:16602821
- Slc44a5: (TS23, RNA in situ) PMID:21267068
- Slc45a3: (TS28, knock-in reporter) PMID:24194600
- Slc45a4: (TS23, RNA in situ) PMID:16602821; (TS28, RNA in situ) PMID:16602821
- Slc46a3: (TS28, knock-in reporter) PMID:24194600
- Slc4a10: (TS28, knock-in reporter) PMID:24194600; (TS23, RNA in situ) PMID:21267068
- Slc4a3: (TS22, RNA in situ) PMID:14681479; (TS23, RNA in situ) PMID:21267068
- Slc4a8 (solute carrier family 4 (anion exchanger), member 8): (TS22, RNA in situ) PMID:14681479; (TS23, RNA in situ) PMID:21267068
- Slc50a1: (TS28, knock-in reporter) PMID:24194600
- Slc52a3: (TS28, RT-PCR) PMID:26976849
- Slc5a3: (TS22, RNA in situ) PMID:14681479
- Slc5a7: (TS28, western) PMID:15885806; (TS28, RT-PCR) PMID:15885806; 6 more
- Slc61a1: (TS28, RT-PCR) PMID:27272503
- Slc67a1: (TS22, RNA in situ) PMID:14681479
- Slc6a1: (TS22, RNA in situ) PMID:17953485; (TS22, RNA in situ) PMID:14681479; 2 more
- Slc6a11 (solute carrier family 6 (neurotransmitter transporter, GABA), member 11): (TS28, RNA in situ) PMID:15226823; (TS28, knock-in reporter); 1 more
- Slc6a12: (TS28, RT-PCR)
- Slc6a13: (TS28, RT-PCR)
- Slc6a17: (TS23, RNA in situ) PMID:21267068
- Slc6a2: (TS28, RT-PCR) PMID:17408864
- Slc6a4: (TS23, RNA in situ) PMID:16602821; (TS28, RNA in situ) PMID:16602821
- Slc6a5: (TS23, RNA in situ) PMID:21267068; (TS28, knock-in reporter) PMID:24194600
- Slc6a8: (TS22, RNA in situ) PMID:14681479
- Slc6a9: (TS28, knock-in reporter); (TS28, RNA in situ) PMID:16602821; 1 more
- Slc72a1: (TS28, northern) PMID:9299464
- Slc75a1: (TS28, knock-in reporter) PMID:24194600
- Slc7a14 (solute carrier family 7 (cationic amino acid transporter, y+ system), member 14): (TS28, RNA in situ) PMID:16602821; (TS23, RNA in situ) PMID:16602821
- Slc7a2: (TS28, knock-in reporter) PMID:24194600
- Slc7a4: (TS22, RNA in situ) PMID:14681479; (TS23, RNA in situ) PMID:21267068
- Slc7a5: (TS28, RT-PCR) PMID:21264952; (TS27, RT-PCR) PMID:21264952; 2 more
- Slc7a8: (TS27, RT-PCR) PMID:21264952; (TS27, western) PMID:21264952; 4 more
- Slc8a1: (TS23, RNA in situ) PMID:21267068; (TS22, RNA in situ) PMID:14681479
- Slc8a3: (TS28, knock-in reporter) PMID:24194600; (TS23, RNA in situ) PMID:21267068
- Slc9a4: (TS28, knock-in reporter) PMID:24194600
- Slc9a6: (TS28, knock-in reporter); (TS28, RT-PCR); 1 more
- Slco1c1: (TS28, RNA in situ) PMID:16602821; (TS28, RT-PCR) PMID:21910767; 1 more
- Slco3a1: (TS23, RNA in situ) PMID:21267068
- Slco5a1: (TS23, RNA in situ) PMID:21267068
- Slfn1: (TS28, knock-in reporter) PMID:24194600
- Slit2: (TS22, RNA in situ) PMID:14681479; (TS28, RNA in situ) PMID:15226823
- Slit3: (TS28, RNA in situ) PMID:15226823
- Slitrk1: (TS28, knock-in reporter) PMID:24194600; (TS28, western) PMID:18794888; 1 more
- Slitrk2 (SLIT and NTRK-like family, member 2): (TS26, RNA in situ) PMID:19924824; (TS23, RNA in situ) PMID:16602821; 1 more
- Slitrk3: (TS26, RNA in situ) PMID:19924824
- Slitrk4: (TS26, RNA in situ) PMID:19924824
- Slitrk5: (TS26, RNA in situ) PMID:19924824
- Slitrk6: (TS23, RNA in situ) PMID:14643680; (TS26, RNA in situ) PMID:19924824
- Slk: (TS28, western) PMID:12480135
- Slx9: (TS22, RNA in situ) PMID:12466854
- Smad1: (TS28, immunohistochemistry) PMID:21937600; (TS24, RNA in situ) PMID:15226823; 1 more
- Smad2: (TS27, RT-PCR) PMID:21937600
- Smad5: (TS22, RNA in situ) PMID:14681479; (TS28, immunohistochemistry) PMID:21937600
- Smad6: (TS28, RNA in situ) PMID:16602821; (TS23, RNA in situ) PMID:16602821
- Smad9: (TS28, immunohistochemistry) PMID:21937600
- Smarca1: (TS28, northern) PMID:11359880; (TS23, RNA in situ) PMID:16602821; 2 more
- Smarca4: (TS22, RNA in situ) PMID:14681479
- Smarca5: (TS28, northern) PMID:11359880; (TS27, RNA in situ) PMID:11359880; 3 more
- Smarcad1: (TS26, RNA in situ) PMID:1489724; (TS26, knock-in reporter) PMID:1489724
- Smarcc1: (TS27, RNA in situ) PMID:15618518
- Smarcd1 (SWI/SNF related BAF chromatin remodeling complex subunit D1): (TS28, RNA in situ) PMID:15226823; (TS27, RNA in situ) PMID:15618518
- Smarcd2: (TS28, knock-in reporter) PMID:24194600
- Smarcd3: (TS23, RNA in situ) PMID:14701856; (TS24, RNA in situ) PMID:14701856
- Smarce1: (TS27, RNA in situ) PMID:15618518
- Smc1a: (TS22, RNA in situ) PMID:14681479; (TS21, RNA in situ) PMID:26206533
- Smc2: (TS22, RNA in situ) PMID:14681479; (TS22, RNA in situ) PMID:21440680; 1 more
- Smc4: (TS22, RNA in situ) PMID:14681479
- Smim11: (TS22, RNA in situ) PMID:14681479; (TS22, RNA in situ) PMID:12466854; 1 more
- Smim40: (TS28, RNA in situ) PMID:15226823
- Smim48: (TS26, RT-PCR) PMID:15018818; (TS28, RT-PCR) PMID:15018818
- Smim8: (TS28, knock-in reporter) PMID:24194600
- Smo: (TS28, RNA in situ) PMID:16602821; (TS23, RNA in situ) PMID:16602821
- Smpd1: (TS22, RNA in situ) PMID:14681479
- Smpd2: (TS22, RNA in situ) PMID:14681479
- Smpd3: (TS22, RNA in situ) PMID:14681479
- Smu1 (smu-1 suppressor of mec-8 and unc-52 homolog (C. elegans)): (TS23, RNA in situ) PMID:16602821; (TS28, RNA in situ) PMID:16602821
- Smurf1: (TS28, knock-in reporter) PMID:24194600
- Snai1: (TS27, RNA in situ) PMID:15618518
- Snai2: (TS27, RNA in situ) PMID:15618518
- Snap25: (TS27, western) PMID:37113766; (TS28, RNA in situ) PMID:16602821; 1 more
- Snap47 (synaptosomal-associated protein, 47): (TS28, western) PMID:16621800
- Snap91: (TS23, RNA in situ) PMID:16602821; (TS28, RNA in situ) PMID:16602821
- Snapc1: (TS28, knock-in reporter) PMID:24194600
- Snapin: (TS28, knock-in reporter) PMID:24194600
- Snca: (TS24, immunohistochemistry) PMID:19885730; (TS28, RNA in situ) PMID:16602821; 3 more
- Sncb: (TS28, RNA in situ) PMID:16602821; (TS23, RNA in situ) PMID:16602821; 1 more
- Sncg: (TS23, RNA in situ) PMID:16602821; (TS28, RNA in situ) PMID:16602821
- Sned1: (TS28, northern) PMID:15162516; (TS22, RNA in situ) PMID:21440680
- Snhg1: (TS23, RNA in situ) PMID:16602821; (TS28, RNA in situ) PMID:16602821
- Snhg8: (TS22, RNA in situ) PMID:14681479
- Snph: (TS28, knock-in reporter) PMID:24194600
- Snrk: (TS23, RNA in situ) PMID:16602821; (TS28, RNA in situ) PMID:15226823; 1 more
- Snrpe: (TS23, RNA in situ) PMID:16602821; (TS28, RNA in situ) PMID:16602821
- Snta1: (TS28, western) PMID:39760982
- Snw1: (TS22, RNA in situ) PMID:14681479
- Snx12: (TS28, western) PMID:22109349
- Snx15: (TS28, western) PMID:26115702; (TS28, RT-PCR) PMID:26115702; 1 more
- Snx18: (TS28, knock-in reporter) PMID:24194600
- Snx27: (TS28, knock-in reporter) PMID:24194600
- Snx3: (TS26, RNA in situ) PMID:20817026; (TS23, RNA in situ) PMID:20817026; 1 more
- Snx5: (TS28, RNA in situ) PMID:16602821; (TS23, RNA in situ) PMID:16602821
- Socs1: (TS28, RNA in situ) PMID:10867663; (TS28, knock-in reporter) PMID:24194600
- Socs2: (TS28, RNA in situ) PMID:10867663
- Socs3: (TS28, RNA in situ) PMID:10867663
- Sod1: (TS23, immunohistochemistry) PMID:18716442; (TS28, RNA in situ) PMID:16602821; 9 more
- Sod2: (TS21, immunohistochemistry) PMID:21710439; (TS25, immunohistochemistry) PMID:21710439; 10 more
- Sod3 (superoxide dismutase 3, extracellular): (TS21, RNA in situ) PMID:21156216
- Son: (TS22, RNA in situ) PMID:12466854; (TS22, RNA in situ) PMID:14681479; 1 more
- Sorbs1: (TS23, RNA in situ) PMID:16602821; (TS28, RNA in situ) PMID:16602821
- Sorcs1: (TS28, RNA in situ) PMID:24715575; (TS27, RNA in situ) PMID:24715575; 2 more
- Sorcs2: (TS26, RNA in situ) PMID:24715575
- Sorcs3: (TS26, RNA in situ) PMID:24715575
- Sorl1: (TS28, northern) PMID:9726247; (TS28, RNA in situ) PMID:9510025; 2 more
- Sort1: (TS23, RNA in situ) PMID:16602821; (TS28, knock-in reporter) PMID:24194600; 1 more
- Sos1: (TS23, RNA in situ) PMID:16602821; (TS28, RNA in situ) PMID:16602821
- Sost: (TS27, knock-in reporter) PMID:23994639; (TS21, knock-in reporter) PMID:23994639
- Sostdc1: (TS23, RNA in situ) PMID:16602821; (TS28, RNA in situ) PMID:16602821
- Sox1: (TS28, RT-PCR); (TS22, RNA in situ) PMID:14681479; 1 more
- Sox10: (TS28, knock-in reporter) PMID:24194600; (TS27, RNA in situ) PMID:15618518
- Sox11: (TS22, RNA in situ) PMID:14681479; (TS23, RNA in situ) PMID:16602821; 1 more
- Sox14: (TS28, RT-PCR); (TS27, RNA in situ) PMID:15618518
- Sox17 (SRY (sex determining region Y)-box 17): (TS23, RNA in situ) PMID:16602821; (TS28, RNA in situ) PMID:16602821
- Sox18: (TS28, knock-in reporter) PMID:24194600
- Sox2: (TS27, RNA in situ) PMID:15618518; (TS28, RT-PCR) PMID:19147497; 5 more
- Sox21: (TS21, RT-PCR) PMID:28560839
- Sox4: (TS27, RNA in situ) PMID:15618518; (TS28, RT-PCR) PMID:15018818; 3 more
- Sox4os: (TS23, RNA in situ) PMID:26802803; (TS28, RT-PCR) PMID:26802803; 1 more
- Sox6: (TS28, RT-PCR)
- Sox8: (TS24, knock-in reporter) PMID:11564878; (TS28, RT-PCR)
- Sox9: (TS28, RNA in situ) PMID:16602821; (TS22, RNA in situ) PMID:14681479; 10 more
- Sp3: (TS27, RNA in situ) PMID:15618518
- Sp5: (TS28, knock-in reporter) PMID:24194600; (TS22, RNA in situ) PMID:21440680
- Sp7: (TS27, RNA in situ) PMID:15618518
- Spag1: (TS28, northern) PMID:10527845
- Spag5: (TS22, RNA in situ) PMID:14681479; (TS22, RNA in situ) PMID:21440680
- Spag9: (TS23, RNA in situ) PMID:16602821; (TS28, RNA in situ) PMID:16602821
- Sparc: (TS21, immunohistochemistry) PMID:18366138; (TS25, immunohistochemistry) PMID:18366138; 1 more
- Sparcl1: (TS23, RNA in situ) PMID:16602821; (TS28, western) PMID:10611244; 1 more
- Spast: (TS22, RNA in situ) PMID:14681479
- Spata2: (TS28, knock-in reporter) PMID:24194600; (TS23, RNA in situ) PMID:16602821; 1 more
- Spata6: (TS28, knock-in reporter) PMID:24194600
- Spatc1l: (TS22, RNA in situ) PMID:12466854
- Spats1: (TS28, knock-in reporter) PMID:24194600
- Spc25: (TS22, RNA in situ) PMID:21440680
- Spcs2: (TS22, RNA in situ) PMID:14681479
- Spg7: (TS24, RNA in situ) PMID:15226823
- Spi1: (TS22, RNA in situ) PMID:14681479
- Spin1: (TS28, knock-in reporter) PMID:24194600
- Spint1: (TS28, RT-PCR) PMID:20152175
- Spint2: (TS28, RT-PCR) PMID:20152175
- Spire1: (TS28, northern) PMID:20723621
- Spire2: (TS28, RNA in situ) PMID:20723621
- Spns1: (TS28, RNA in situ) PMID:15226823
- Spock1: (TS22, RNA in situ) PMID:10640720; (TS24, RNA in situ) PMID:10640720
- Spock3: (TS28, RNA in situ) PMID:16602821; (TS23, RNA in situ) PMID:16602821
- Spon1: (TS26, RNA in situ) PMID:10409509
- Spp1: (TS28, knock-in reporter) PMID:24194600; (TS28, RNA in situ) PMID:16602821
- Sppl3: (TS23, RNA in situ) PMID:16602821; (TS28, RNA in situ) PMID:16602821
- Spr: (TS22, RNA in situ) PMID:14681479
- Sprn: (TS28, RT-PCR) PMID:19766638
- Sprr2a1: (TS23, RNA in situ) PMID:16602821; (TS28, RNA in situ) PMID:16602821
- Spry1: (TS28, RNA in situ) PMID:15226823; (TS22, RNA in situ) PMID:11731251
- Spry2: (TS22, RNA in situ) PMID:11731251
- Spry4: (TS22, RNA in situ) PMID:11731251
- Sptan1: (TS28, immunohistochemistry) PMID:33107105
- Sptbn1: (TS24, knock-in reporter) PMID:24064296
- Sptbn2: (TS28, knock-in reporter) PMID:24194600
- Sptlc2: (TS22, RNA in situ) PMID:14681479
- Sptssb: (TS28, knock-in reporter) PMID:24194600
- Sqle: (TS28, RT-PCR)
- Sqstm1: (TS28, RT-PCR)
- Src: (TS28, RNA in situ) PMID:15226823; (TS28, RT-PCR)
- Srcin1: (TS28, knock-in reporter) PMID:24194600
- Srd5a3: (TS28, knock-in reporter) PMID:24194600
- Srebf1: (TS22, RNA in situ) PMID:21440680; (TS22, RNA in situ) PMID:14681479; 1 more
- Srgap1: (TS24, RNA in situ) PMID:19137586
- Srgap2: (TS24, RNA in situ) PMID:19137586; (TS21, RNA in situ) PMID:19137586; 3 more
- Srgap3: (TS24, RNA in situ) PMID:19137586; (TS21, RNA in situ) PMID:19137586; 4 more
- Srms: (TS28, RT-PCR)
- Srp9: (TS28, knock-in reporter) PMID:24194600
- Srpk1: (TS22, RNA in situ) PMID:14681479
- Srpk2: (TS28, RNA in situ) PMID:15226823
- Srprb: (TS28, knock-in reporter) PMID:24194600
- Srr (serine racemase): (TS26, RT-PCR) PMID:40913379; (TS28, RT-PCR) PMID:40913379
- Srrm1: (TS23, RNA in situ) PMID:16602821; (TS28, RNA in situ) PMID:16602821
- Srrm3: (TS28, RT-PCR) PMID:30995482; (TS27, knock-in reporter) PMID:30995482; 1 more
- Srrm4: (TS28, RT-PCR) PMID:23055939
- Srsf1: (TS28, RNA in situ) PMID:16602821; (TS23, RNA in situ) PMID:16602821
- Srsf11: (TS28, knock-in reporter) PMID:24194600
- Ssbp2: (TS28, knock-in reporter) PMID:24194600
- Ssbp3: (TS23, RNA in situ) PMID:16602821; (TS28, RNA in situ) PMID:16602821
- Ssc5d: (TS28, RT-PCR) PMID:21217009
- Ssh2: (TS28, RNA in situ) PMID:14531860
- Ssh3: (TS28, RNA in situ) PMID:14531860
- Ssr1: (TS28, RT-PCR) PMID:30995482
- Sst: (TS27, immunohistochemistry) PMID:11780120; (TS28, RT-PCR); 4 more
- Sstr1: (TS28, RT-PCR); (TS23, RNA in situ) PMID:16602821; 2 more
- Sstr2: (TS28, RNA in situ) PMID:16602821; (TS28, RT-PCR); 1 more
- Sstr3: (TS28, RT-PCR)
- Sstr4 (somatostatin receptor 4): (TS28, knock-in reporter) PMID:24194600; (TS28, RNA in situ) PMID:16602821; 2 more
- St14: (TS28, RT-PCR) PMID:20152175
- St3gal3: (TS22, RNA in situ) PMID:14681479
- St6gal1: (TS22, RNA in situ) PMID:14681479
- St6galnac4 (ST6 (alpha-N-acetyl-neuraminyl-2,3-beta-galactosyl-1,3)-N-acetylgalactosaminide alpha-2,6-sialyltransferase 4): (TS22, RNA in situ) PMID:14681479
- St6galnac5: (TS22, RNA in situ) PMID:14681479
- St8sia1: (TS28, RT-PCR); (TS22, RNA in situ) PMID:14681479
- St8sia2: (TS27, RNA in situ) PMID:9231707; (TS23, RNA in situ) PMID:16602821; 4 more
- St8sia4: (TS27, northern) PMID:9231707
- Stac: (TS28, RT-PCR) PMID:23818578
- Stac2: (TS28, RT-PCR) PMID:23818578
- Stac3: (TS28, RT-PCR) PMID:23818578
- Stag3: (TS28, knock-in reporter) PMID:24194600
- Stambp (STAM binding protein): (TS28, knock-in reporter) PMID:24194600
- Stard10: (TS28, knock-in reporter) PMID:24194600
- Stat1: (TS28, RT-PCR)
- Stat3 (signal transducer and activator of transcription 3): (TS25, immunohistochemistry) PMID:15366002; (TS28, RT-PCR); 5 more
- Stat5a: (TS28, RT-PCR); (TS28, RNA in situ) PMID:16602821; 1 more
- Stat5b: (TS28, RT-PCR)
- Stau1: (TS28, RNA in situ) PMID:16602821; (TS28, RNA in situ) PMID:23821644; 3 more
- Stau2: (TS23, RNA in situ) PMID:16602821; (TS28, RNA in situ) PMID:16602821
- Steap1: (TS28, RNA in situ) PMID:16602821; (TS23, RNA in situ) PMID:16602821
- Steap2: (TS28, knock-in reporter) PMID:24194600
- Steap3: (TS28, knock-in reporter) PMID:24194600
- Stip1: (TS25, western) PMID:19760599; (TS27, western) PMID:19760599; 2 more
- Stk16: (TS28, knock-in reporter) PMID:24194600
- Stk17b (serine/threonine kinase 17b (apoptosis-inducing)): (TS28, RNA in situ) PMID:16517594
- Stk25: (TS22, RNA in situ) PMID:14681479
- Stk35: (TS28, RNA in situ) PMID:15226823
- Stk38: (TS28, knock-in reporter) PMID:24194600
- Stk40: (TS23, RNA in situ) PMID:15893606
- Stmn3: (TS22, RNA in situ) PMID:14681479
- Stmn4: (TS22, RNA in situ) PMID:14681479
- Stom: (TS28, RNA in situ) PMID:10383825; (TS28, immunohistochemistry) PMID:10383825
- Stox2: (TS28, knock-in reporter) PMID:24194600
- Stra6: (TS28, RNA in situ) PMID:16602821; (TS23, RNA in situ) PMID:16602821; 1 more
- Stradb: (TS23, RNA in situ) PMID:16602821; (TS28, RNA in situ) PMID:16602821
- Strn: (TS28, RNA in situ) PMID:16602821; (TS23, RNA in situ) PMID:16602821
- Strn3 (striatin, calmodulin binding protein 3): (TS28, knock-in reporter) PMID:24194600
- Strn4: (TS28, knock-in reporter) PMID:24194600
- Sts: (TS26, RNA in situ) PMID:9348204; (TS28, RNA in situ) PMID:9348204
- Stx12: (TS26, immunohistochemistry) PMID:12172780; (TS28, immunohistochemistry) PMID:12172780
- Stx16: (TS28, knock-in reporter) PMID:24194600
- Stx18: (TS28, knock-in reporter) PMID:24194600
- Stx2: (TS28, knock-in reporter) PMID:24194600
- Stx3: (TS23, RNA in situ) PMID:16602821; (TS28, knock-in reporter) PMID:24194600; 1 more
- Stx4a: (TS28, RNA in situ) PMID:16602821; (TS23, RNA in situ) PMID:16602821
- Stxbp1: (TS28, knock-in reporter) PMID:24194600; (TS28, western) PMID:32073399
- Stxbp5l: (TS28, knock-in reporter) PMID:24194600
- Sucla2: (TS22, RNA in situ) PMID:14681479; (TS22, RNA in situ) PMID:17626619
- Suclg1: (TS22, RNA in situ) PMID:17626619; (TS22, RNA in situ) PMID:14681479
- Suclg2: (TS22, RNA in situ) PMID:17626619; (TS22, RNA in situ) PMID:14681479
- Sufu: (TS28, knock-in reporter) PMID:24194600; (TS21, RT-PCR) PMID:28560839; 2 more
- Sugt1: (TS28, knock-in reporter) PMID:24194600
- Sult2b1: (TS22, RNA in situ) PMID:14681479
- Sumf1: (TS28, knock-in reporter) PMID:24194600
- Sumo1: (TS28, knock-in reporter) PMID:24194600
- Sun2: (TS28, knock-in reporter) PMID:24194600
- Suox: (TS22, RNA in situ) PMID:14681479
- Supt5: (TS27, RNA in situ) PMID:15618518
- Suv39h1: (TS23, RNA in situ) PMID:16602821; (TS28, RNA in situ) PMID:16602821
- Sv2a: (TS22, RNA in situ) PMID:14681479
- Sv2b: (TS22, RNA in situ) PMID:14681479
- Sv2c: (TS22, RNA in situ) PMID:14681479
- Svop: (TS22, RNA in situ) PMID:14681479; (TS28, RT-PCR) PMID:19013223; 1 more
- Sybu: (TS28, immunohistochemistry) PMID:16750881; (TS27, immunohistochemistry) PMID:16750881
- Syk: (TS27, immunohistochemistry) PMID:28768156
- Syn1 (synapsin I): (TS28, immunohistochemistry) PMID:21618221
- Syn2: (TS28, RNA in situ) PMID:16602821; (TS23, RNA in situ) PMID:16602821
- Syn3 (synapsin III): (TS28, knock-in reporter) PMID:24194600
- Syncrip: (TS25, western) PMID:22357624; (TS28, western) PMID:22357624; 1 more
- Syndig1l: (TS28, knock-in reporter) PMID:24194600
- Syne2: (TS22, RNA in situ) PMID:14681479
- Syne3: (TS28, knock-in reporter) PMID:24194600
- Syngr3: (TS23, RNA in situ) PMID:16602821; (TS28, RNA in situ) PMID:16602821
- Synj1: (TS28, RT-PCR) PMID:30995482; (TS22, RNA in situ) PMID:14681479
- Synm: (TS28, knock-in reporter) PMID:24194600
- Synrg: (TS28, knock-in reporter) PMID:24194600
- Syp: (TS28, RNA in situ) PMID:16602821; (TS28, western) PMID:28803787; 6 more
- Syt1: (TS22, RNA in situ) PMID:14681479
- Syt10: (TS22, RNA in situ) PMID:14681479
- Syt11: (TS22, RNA in situ) PMID:14681479
- Syt13: (TS22, RNA in situ) PMID:14681479
- Syt2: (TS22, RNA in situ) PMID:14681479
- Syt3: (TS22, RNA in situ) PMID:14681479
- Syt4: (TS22, RNA in situ) PMID:14681479
- Syt5: (TS22, RNA in situ) PMID:14681479
- Syt6 (synaptotagmin VI): (TS22, RNA in situ) PMID:14681479; (TS22, RNA in situ) PMID:17953485
- Syt7: (TS22, RNA in situ) PMID:14681479
- Tab2: (TS22, RNA in situ) PMID:14681479
- Tac1: (TS22, RNA in situ) PMID:14681479; (TS22, RNA in situ) PMID:17953485
- Tac2: (TS28, RT-PCR); (TS28, RNA in situ) PMID:16602821
- Tacc2: (TS27, RNA in situ) PMID:15618518
- Tacc3: (TS25, RNA in situ) PMID:11025203
- Tacr1 (tachykinin receptor 1): (TS22, RNA in situ) PMID:14681479
- Tacr3: (TS28, RT-PCR); (TS22, RNA in situ) PMID:14681479
- Tada1: (TS28, knock-in reporter) PMID:24194600
- Taf15: (TS28, western) PMID:28453628; (TS28, western) PMID:11422378
- Taf1d: (TS22, RNA in situ) PMID:14681479
- Taf3: (TS22, RNA in situ) PMID:14681479
- Taf4: (TS28, RNA in situ) PMID:11570813
- Taf6 (TATA-box binding protein associated factor 6): (TS28, knock-in reporter) PMID:24194600
- Tafa1: (TS28, western) PMID:32123192; (TS28, knock-in reporter) PMID:24194600; 1 more
- Tagln3: (TS23, RNA in situ) PMID:16602821; (TS28, RNA in situ) PMID:16602821
- Taldo1: (TS22, RNA in situ) PMID:14681479
- Tango2: (TS28, RT-PCR) PMID:14614146
- Tank: (TS28, RT-PCR)
- Tatdn2: (TS28, knock-in reporter) PMID:24194600
- Tbata: (TS26, western) PMID:17961552; (TS23, RNA in situ) PMID:16602821; 6 more
- Tbc1d1: (TS28, knock-in reporter) PMID:24194600
- Tbc1d17: (TS23, RNA in situ) PMID:16602821; (TS28, RNA in situ) PMID:16602821
- Tbc1d24: (TS28, RT-PCR) PMID:26668325; (TS28, RNA in situ) PMID:26668325
- Tbc1d4: (TS28, knock-in reporter) PMID:24194600
- Tbck (TBC1 domain containing kinase): (TS28, knock-in reporter) PMID:24194600
- Tbkbp1: (TS28, knock-in reporter) PMID:24194600
- Tbp: (TS28, RNA in situ) PMID:15226823
- Tbr1: (TS26, immunohistochemistry) PMID:21592321; (TS21, immunohistochemistry) PMID:21592321; 6 more
- Tbx1: (TS28, RT-PCR) PMID:14614146
- Tbx3: (TS23, RNA in situ) PMID:16602821; (TS28, RNA in situ) PMID:16602821
- Tbx4: (TS27, RNA in situ) PMID:15618518
- Tbxa2r: (TS28, RT-PCR)
- Tcaim: (TS28, knock-in reporter) PMID:24194600
- Tcea1: (TS27, RNA in situ) PMID:15618518
- Tceanc2: (TS28, RNA in situ) PMID:16602821; (TS23, RNA in situ) PMID:16602821
- Tcf12: (TS27, RNA in situ) PMID:15618518; (TS28, northern) PMID:8261111; 2 more
- Tcf20 (transcription factor 20): (TS27, RNA in situ) PMID:15618518
- Tcf4: (TS22, RNA in situ) PMID:14681479; (TS27, RNA in situ) PMID:15618518; 1 more
- Tcf7l1: (TS23, RNA in situ) PMID:21267068; (TS22, RNA in situ) PMID:14681479
- Tcf7l2: (TS22, RNA in situ) PMID:14681479; (TS22, RNA in situ) PMID:17953485; 1 more
- Tctn2: (TS23, RNA in situ) PMID:16602821; (TS28, RNA in situ) PMID:16602821
- Tdo2: (TS28, knock-in reporter) PMID:24194600; (TS28, RT-PCR) PMID:23786539
- Tdrp: (TS28, knock-in reporter) PMID:24194600
- Tead2: (TS28, northern) PMID:7629195; (TS27, RNA in situ) PMID:15618518
- Tead4: (TS28, RNA in situ) PMID:19118645
- Tec: (TS23, RNA in situ) PMID:16602821; (TS28, RNA in situ) PMID:16602821
- Tecpr1: (TS22, RNA in situ) PMID:17953485
- Tek: (TS28, RNA in situ) PMID:16602821; (TS28, northern) PMID:1282811; 2 more
- Tenm1: (TS22, RNA in situ) PMID:14681479
- Tenm2: (TS22, RNA in situ) PMID:17953485; (TS22, RNA in situ) PMID:14681479
- Tenm3: (TS22, RNA in situ) PMID:14681479
- Tent4a: (TS28, knock-in reporter) PMID:24194600
- Tesk2 (testis-specific kinase 2): (TS22, RNA in situ) PMID:14681479
- Tet1: (TS28, RT-PCR) PMID:20639862; (TS28, RT-PCR) PMID:25582196; 1 more
- Tet2: (TS26, RT-PCR) PMID:26378518; (TS28, RT-PCR) PMID:26378518; 3 more
- Tet3: (TS28, RT-PCR) PMID:20639862; (TS28, RNA in situ) PMID:29108636
- Tex2: (TS28, knock-in reporter) PMID:24194600
- Tfap2a: (TS23, RNA in situ) PMID:7555706; (TS21, RNA in situ) PMID:7555706; 4 more
- Tfap2b: (TS23, immunohistochemistry) PMID:28912684; (TS21, RNA in situ) PMID:7555706; 4 more
- Tfb2m: (TS28, RT-PCR)
- Tfdp1: (TS27, RNA in situ) PMID:15618518
- Tfdp2: (TS22, RNA in situ) PMID:21440680

Structure: cerebellum
Identifier: EMAPA:17787
Parent terms: part of metencephalon alar plate
Child terms with annotated genes: cerebellum intraventricular portion (20); rest of cerebellum (632); cerebellum dorsal part (4); cerebellum lateral part (7); cerebellum layer (1321); cerebellum vermis (37); cerebellar hemisphere (12); cerebellum lobe (10); cerebellum white matter (159); cerebellum Purkinje cell cluster (45); cerebellum gray matter (922); cerebellum lobule (32); cerebellum fissure (1)
